Organism: Mus musculus
Source: Gene Ontology annotations
Aspect: molecular function
Evidence codes: IBA biological aspect of ancestor; IDA direct assay; IEA electronic annotation; ISO sequence orthology; TAS traceable author statement

Genes annotated directly (9):
- Actr1a (ARP1 actin-related protein 1A, centractin alpha): contributes to, IBA
- Actr1b (ARP1 actin-related protein 1B, centractin beta): contributes to, IBA
- Ank3 (ankyrin 3, epithelial): enables, IDA PMID:20877009
- Dctn2 (dynactin 2): contributes to, IBA
- Epb41l3 (erythrocyte membrane protein band 4.1 like 3): enables, TAS (occurs in neuron) PMID:21966409
- Hip1 (huntingtin interacting protein 1): enables, IBA
- Hip1r (huntingtin interacting protein 1 related): enables, IBA
- Jup (junction plakoglobin): enables, IEA; ISO
- Palm (paralemmin): enables, IDA PMID:9813098

GO term: cytoskeletal protein-membrane anchor activity
The binding activity of a molecule that brings together a cytoskeletal protein or protein complex and a plasma membrane lipid or membrane-associated protein, in order to maintain the localization of the cytoskeleton at a specific cortical membrane location.
Identifier: GO:0106006
Synonyms: cytoskeletal protein to membrane recruiting activity
Parent terms: is a cytoskeletal adaptor activity; is a protein-membrane adaptor activity
